Gene list: SIM1
Species: Homo sapiens
Database: Harmonizome dataset DGIdb Drug Targets 2026
Description: single-minded family bHLH transcription factor 1. SIM1 and SIM2 genes are Drosophila single-minded (sim) gene homologs. SIM1 transcript was detected only in fetal kidney out of various adult and fetal tissues tested. Since the sim gene plays an important role in Drosophila development and has peak levels of expression during the period of neurogenesis,it was proposed that the human SIM gene is a candidate for involvement in certain dysmorphic features (particularly the facial and skull characteristics), abnormalities of brain development, and/or mental retardation of Down syndrome. [provided by RefSeq, Jul 2008] (NCBI Entrez Gene Database, 6492)
Link: https://dgidb.org/results?searchType=drug&searchTerms=SIM1
Set type: drug
Association: protein-drug associations by data aggregation and curation
Measurement: association by data aggregation

Genes (1):
- BRD2 (bromodomain containing 2)
